Compounds and their targets, Probes & Drugs
Organism: Homo sapiens

PD168752: ADORA3 (covalent; cellular pActivity 6.8)
PD168748: ADORA3 (covalent; cellular pActivity 7.0)
PD168749: ADORA3 (covalent; cellular pActivity 7.1)
PD168746: ADORA3 (covalent; cellular pActivity 7.5)
PD168751: ADORA3 (covalent; cellular pActivity 7.5)
PD168745: ADORA3 (covalent; cellular pActivity 7.7)
ISOMETHEPTENE: ADRA1A (agonist); SLC18A2 (inhibitor)
DABUZALGRON: ADRA1A (agonist, partial agonist; biochemical pActivity 7.4; cellular pActivity 7.6; drug target); ADRA1D (agonist)
TAPRIZOSIN: ADRA1A (antagonist)
KMUP-1: ADRA1A (antagonist; biochemical pActivity 7.69); ADRA1D (antagonist; biochemical pActivity 7.69); ADRA1B (antagonist; biochemical pActivity 6.94)
MINOXIDIL: ADRA1A (biochemical pActivity 4.54)
DIOXIFEDRINE: ADRA1A (biochemical pActivity 4.55); ADRA1B (biochemical pActivity 4.55); ADRA1D (biochemical pActivity 4.55)
PD133037: ADRA1A (biochemical pActivity 4.61); ADRA1B (biochemical pActivity 4.76); ADRA1D (biochemical pActivity 5.53)
CYCLOPENTAMINE: ADRA1A (biochemical pActivity 5.04)
PD090895: ADRA1A (biochemical pActivity 5.09); DRD3 (cellular pActivity 9.42)
PD217889: ADRA1A (biochemical pActivity 5.17); ADRA2A (biochemical pActivity 6.41)
phenylethanolamine: ADRA1A (biochemical pActivity 5.3)
PD179128: ADRA1A (biochemical pActivity 5.4)
PD216766: ADRA1A (biochemical pActivity 5.51); ADRA1B (biochemical pActivity 6.36); ADRB2 (cellular pActivity 4.65)
PD182074: ADRA1A (biochemical pActivity 5.82)
KITASAMYCIN: ADRA1A (biochemical pActivity 6.0)
Dinorvenlafaxine: ADRA1A (biochemical pActivity 6.05)
PD217900: ADRA1A (biochemical pActivity 6.05); ADRA2A (biochemical pActivity 5.87)
PD181752: ADRA1A (biochemical pActivity 6.09); ADRA1D (biochemical pActivity 6.37)
PD090897: ADRA1A (biochemical pActivity 6.26); DRD3 (cellular pActivity 8.06)
PD091793: ADRA1A (biochemical pActivity 6.28); SLC6A2 (biochemical pActivity 6.19); SLC6A4 (biochemical pActivity 7.89; cellular pActivity 6.75)
desmethyl-WAY 100635 trihydrochloride: ADRA1A (biochemical pActivity 6.44); HTR1A (biochemical pActivity 8.85; cellular pActivity 9.3)
PD091787: ADRA1A (biochemical pActivity 6.82); SLC6A2 (biochemical pActivity 6.21); SLC6A4 (biochemical pActivity 6.72; cellular pActivity 7.06)
St-600: ADRA1A (biochemical pActivity 7.16)
RWJ-68141: ADRA1A (biochemical pActivity 7.23)
Dibozane: ADRA1A (biochemical pActivity 7.36)
RS-513815: ADRA1A (biochemical pActivity 7.39)
SNAP-7941: ADRA1A (biochemical pActivity 7.4); DRD2 (biochemical pActivity 5.55); MCHR1 (antagonist; biochemical pActivity 9.45; cellular pActivity 8.52)
PD218028: ADRA1A (biochemical pActivity 7.5); ADRA1B (biochemical pActivity 7.5); ADRA1D (biochemical pActivity 7.5)
PD243552: ADRA1A (biochemical pActivity 7.6); ADRA1D (biochemical pActivity 7.5)
Rec 15/2615: ADRA1A (biochemical pActivity 7.76; cellular pActivity 7.99); ADRA1D (biochemical pActivity 7.64); ADRA1B (antagonist; biochemical pActivity 8.65; cellular pActivity 9.35)
PD129881: ADRA1A (biochemical pActivity 7.8); ADRA1D (biochemical pActivity 6.1); ADRA1B (biochemical pActivity 6.7)
IPTACOPAN: ADRA1A (biochemical pActivity 7.92); CFB (inhibitor; biochemical pActivity 7.92; cellular pActivity 6.89; drug target)
PRAZOBIND: ADRA1A (biochemical pActivity 8.12); ADRA1B (biochemical pActivity 8.12); ADRA1D (biochemical pActivity 8.12)
dihydroergocornine: ADRA1A (biochemical pActivity 8.24)
